Organism: Homo sapiens
Source: Harmonizome dataset Pathway Commons Protein-Protein Interactions
Set type: interacting protein
Association: protein-protein associations from low-throughput or high-throughput protein-protein interaction data
Measurement: association by data aggregation

Genes (94):
- FGF4 (fibroblast growth factor 4)
- FGF23 (fibroblast growth factor 23)
- IGKC (immunoglobulin kappa constant)
- TRIM24 (tripartite motif containing 24)
- IGKV1-5 (immunoglobulin kappa variable 1-5)
- ABI2 (abl interactor 2)
- FYN (FYN proto-oncogene, Src family tyrosine kinase)
- IGHG3 (immunoglobulin heavy constant gamma 3 (G3m marker))
- IGLC6 (immunoglobulin lambda constant 6)
- TEC (tec protein tyrosine kinase)
- IGHG4 (immunoglobulin heavy constant gamma 4 (G4m marker))
- PLAAT4 (phospholipase A and acyltransferase 4)
- CD80 (CD80 molecule)
- FCGR3A (Fc gamma receptor IIIa)
- IGLC2 (immunoglobulin lambda constant 2)
- AKT1 (AKT serine/threonine kinase 1)
- IGHG1 (immunoglobulin heavy constant gamma 1 (G1m marker))
- AKT3 (AKT serine/threonine kinase 3)
- FGFR3 (fibroblast growth factor receptor 3)
- FGFR1OP2 (FGFR1 oncogene partner 2)
- FGF5 (fibroblast growth factor 5)
- FGF10 (fibroblast growth factor 10)
- NCKAP1 (NCK associated protein 1)
- FCGR2A (Fc gamma receptor IIa)
- SOS1 (SOS Ras/Rac guanine nucleotide exchange factor 1)
- VAV2 (vav guanine nucleotide exchange factor 2)
- FGF7 (fibroblast growth factor 7)
- CD3E (CD3 epsilon subunit of T-cell receptor complex)
- VAV1 (vav guanine nucleotide exchange factor 1)
- CPSF6 (cleavage and polyadenylation specific factor 6)
- CD28 (CD28 molecule)
- ZMYM2 (zinc finger MYM-type containing 2)
- CD86 (CD86 molecule)
- GRB2 (growth factor receptor bound protein 2)
- LAT (linker for activation of T cells)
- BAIAP2 (BAR/IMD domain containing adaptor protein 2)
- RAC1 (Rac family small GTPase 1)
- VAV3 (vav guanine nucleotide exchange factor 3)
- AKT2 (AKT serine/threonine kinase 2)
- CUX1 (cut like homeobox 1)
- LAT2 (linker for activation of T cells family member 2)
- CNTRL (centriolin)
- SHC1 (SHC adaptor protein 1)
- FGFR2 (fibroblast growth factor receptor 2)
- PDPK1 (3-phosphoinositide dependent protein kinase 1)
- BTK (Bruton tyrosine kinase)
- LYN (LYN proto-oncogene, Src family tyrosine kinase)
- FGF1 (fibroblast growth factor 1)
- FGF8 (fibroblast growth factor 8)
- FGF2 (fibroblast growth factor 2)
- SRC (SRC proto-oncogene, non-receptor tyrosine kinase)
- FGF3 (fibroblast growth factor 3)
- FCGR1A (Fc gamma receptor Ia)
- KL (klotho)
- FGF9 (fibroblast growth factor 9)
- IGKV4-1 (immunoglobulin kappa variable 4-1)
- WASF3 (WASP family member 3)
- CYFIP2 (cytoplasmic FMR1 interacting protein 2)
- LCK (LCK proto-oncogene, Src family tyrosine kinase)
- FGF17 (fibroblast growth factor 17)
- FGF22 (fibroblast growth factor 22)
- ITK (IL2 inducible T cell kinase)
- FGF6 (fibroblast growth factor 6)
- LRRFIP1 (LRR binding FLII interacting protein 1)
- IGLC3 (immunoglobulin lambda constant 3 (Kern-Oz+ marker))
- IGHG2 (immunoglobulin heavy constant gamma 2 (G2m marker))
- PLCG1 (phospholipase C gamma 1)
- BCR (BCR activator of RhoGEF and GTPase)
- GRAP2 (GRB2 related adaptor protein 2)
- IGLC1 (immunoglobulin lambda constant 1)
- FGF18 (fibroblast growth factor 18)
- FGF16 (fibroblast growth factor 16)
- PIK3R1 (phosphoinositide-3-kinase regulatory subunit 1)
- GAB2 (GRB2 associated binding protein 2)
- SYK (spleen associated tyrosine kinase)
- CD247 (CD247 molecule)
- WASF2 (WASP family member 2)
- WASF1 (WASP family member 1)
- TXK (TXK tyrosine kinase)
- GAB1 (GRB2 associated binding protein 1)
- YWHAE (tyrosine 3-monooxygenase/tryptophan 5-monooxygenase activation protein epsilon)
- FGF20 (fibroblast growth factor 20)
- FGF19 (fibroblast growth factor 19)
- FGFR1 (fibroblast growth factor receptor 1)
- FGFR4 (fibroblast growth factor receptor 4)
- ABI1 (abl interactor 1)
- MYO18A (myosin XVIIIA)
- BRK1 (BRICK1 subunit of SCAR/WAVE actin nucleating complex)
- PLCG2 (phospholipase C gamma 2)
- CEP43 (centrosomal protein 43)
- RHOA (ras homolog family member A)
- KLB (klotho beta)
- CD3G (CD3 gamma subunit of T-cell receptor complex)
- LCP2 (lymphocyte cytosolic protein 2)

Set: TRAT1
T cell receptor associated transmembrane adaptor 1.  (NCBI Entrez Gene Database, 50852)
Link: http://www.ncbi.nlm.nih.gov/gene/50852
